Set: MP:0004028 chromosome breakage
Species: Mus musculus
Database: Enrichr library MGI Mammalian Phenotype 2017
Set type: genes associated with a phenotype

Genes (21):
- Bub1b (BUB1B, mitotic checkpoint serine/threonine kinase)
- Chfr (checkpoint with forkhead and ring finger domains)
- Fanca (Fanconi anemia, complementation group A)
- Fancg (Fanconi anemia, complementation group G)
- Fus (fused in sarcoma)
- Hmgb1 (high mobility group box 1)
- Hus1 (HUS1 checkpoint clamp component)
- Lats2 (large tumor suppressor 2)
- Lig4 (ligase IV, DNA, ATP-dependent)
- Mad2l1 (MAD2 mitotic arrest deficient-like 1)
- Mbd1 (methyl-CpG binding domain protein 1)
- Met (met proto-oncogene, receptor tyrosine kinase)
- Nbn (nibrin)
- Npm1 (nucleophosmin 1)
- Polq (polymerase (DNA directed), theta)
- Recql4 (RecQ protein-like 4)
- Rpa1 (replication protein A1)
- Smc1a (structural maintenance of chromosomes 1A)
- Tyr (tyrosinase)
- Blm (Bloom syndrome, RecQ like helicase)
- Xrcc5 (X-ray repair complementing 5)
